Organism: Canis lupus familiaris
Source: Gene Ontology annotations
Aspect: biological process
Evidence codes: IEA electronic annotation

Genes annotated directly (1):
- HVCN1 (hydrogen voltage gated channel 1): involved in, IEA

Further genes annotated to more specific terms (7):
- PRSS37 (serine protease 37)
- GLRA1 (glycine receptor alpha 1)
- ZP3 (zona pellucida glycoprotein 3)
- PLA2G10 (phospholipase A2 group X)
- CCDC87 (coiled-coil domain containing 87)
- IQCF1 (IQ motif containing F1)
- ZP4 (zona pellucida glycoprotein 4)

GO term: regulation of acrosome reaction
Any process that modulates the frequency, rate or extent of the acrosome reaction.
Identifier: GO:0060046
Parent terms: is a regulation of reproductive process
Regulates: regulates acrosome reaction
Child terms with annotated genes: positive regulation of acrosome reaction (7)
